microRNA set: CT009715.1
Species: Mus musculus
Database: miEAA, NPInter mature

microRNAs (12):
- mmu-miR-185-5p
- mmu-miR-153-3p
- mmu-miR-3473a
- mmu-miR-882
- mmu-miR-330-5p
- mmu-miR-200a-3p
- mmu-miR-326-3p
- mmu-miR-190b-5p
- mmu-miR-486a-5p
- mmu-miR-141-3p
- mmu-miR-448-3p
- mmu-miR-190a-5p
